Set: Eye_CT3_retinal cone cell
Species: Homo sapiens
Database: Harmonizome dataset HuBMAP ASCT+B Annotations
Link: http://purl.obolibrary.org/obo/CL_0000573
Set type: cell type
Association: gene-cell type associations from curated genetic association studies
Measurement: association by various assays and literature curation

Genes (9):
- ARR3 (arrestin 3)
- GNAT2 (G protein subunit alpha transducin 2)
- GNGT2 (G protein subunit gamma transducin 2)
- GUCA1A (guanylate cyclase activator 1A)
- OPN1LW (opsin 1, long wave sensitive)
- OPN1MW (opsin 1, medium wave sensitive)
- OPN1SW (opsin 1, short wave sensitive)
- PDE6H (phosphodiesterase 6H)
- RCVRN (recoverin)
